# C5-methylcytidine-containing RNA reader activity

Organism: Xenopus laevis
Source: Gene Ontology annotations
Aspect: molecular function
Evidence codes: ISS sequence or structural similarity

A protein adaptor that recognizes and binds an RNA molecule modified by C5-methylcytidine.

Genes annotated directly (2):
- alyref.L (Aly/REF export factor L homeolog): enables, ISS
- ybx1.L (Y-box binding protein 1 L homeolog): enables, ISS

Identifier: GO:0062153
Parent terms: is a protein-RNA adaptor activity
